Organism: Homo sapiens
Source: Enrichr library Rummagene signatures
Set type: gene sets mined from supplementary tables of open-access papers
Resource: https://rummagene.com/

Labelled up (927):
TEX10, RPL7, POLR1E, GATD1, TM4SF19, TACC2, ZFP3, KCNA10, SRSF6, PNN, PMFBP1, TGFBRAP1, FASTKD5, OGG1, GSG1, ABCE1, CXCL6, TSPYL1, CCNH, CTPS1, UMPS, SMIM8, ZC3H8, IRGQ, DNAJB5,
OXA1L, ARC, MNS1, AMIGO1, DLC1, PRR22, XYLB, ZNF551, SRSF3, EPHA1, MRTO4, GSPT2, BPNT1, NUP88, PPM1M, DYRK2, DOCK10, LETMD1, SHOX2, WDR77, GJA5, PWP1, PLPP5, AXDND1, QTRT2,
ANKRD17, DUSP6, B3GNT8, SNX29P2, TTN, NUP153, LRIG2, VPS37B, PNP, L3MBTL1, TNFRSF12A, C2CD3, LDHAL6A, FDXACB1, SNX5, GPR34, ZNF281, MRPS27, NOMO2, FANCA, FAM53C, WDR91, SLC4A8, HOXA1, ATRN,
FAM13A, UCK2, ABCC5, NOMO3, TMEM71, CDKN2B, SLC23A2, HIVEP3, UNC80, MEF2D, GOLGA2, MRPS7, INKA2, ERC1, HERC2, MDN1, CCSAP, NRIP3, ALDH18A1, APBB1, RAB11FIP4, HAVCR2, PPM1H, PHF14, RBM12B,
ACVR2A, DOP1B, PRPF38A, WFS1, DDX55, POM121, PAFAH2, SLC16A10, TBC1D10C, ARHGAP26, EEPD1, PRAP1, TIMM17A, CDC123, STIP1, SETD7, FAHD1, UNC5B, CENPP, PPIP5K1, SLC25A17, DOK2, PARP2, TMEM273, AFMID,
SACS, GABARAPL3, IMMT, PCDHGC3, PYCR3, VPS45, LTV1, STUM, RPUSD4, DCDC2, TGFBR1, SPARC, PRR5L, SLC35E1, MBD4, XPC, DNAJC28, P2RY13, INSM1, PCYOX1L, RARS1, HNRNPLL, EPN2, EVI2B, JADE1,
LAIR2, FGL2, ANAPC7, DDX21, HEATR4, GON7, APPL2, BCL2L2, FKBP15, ADORA3, TMEM236, ZNF267, RAB6B, NUP85, FNBP1L, UIMC1, NOP9, CHD7, MICAL3, DNAJC11, NOP56, TPR, DYNLL1, ZNF169, MANF,
TACC3, ANAPC1, DDIT4L, CCDC78, MC1R, TEX2, ZNF697, FAM216A, SLC2A5, VCL, UBASH3B, EIF1AD, TTLL4, CRTAM, ACTR3B, SPOCD1, ENTPD7, GPRIN3, HSPA8, ZNF880, MIS12, DELE1, BRI3BP, RBBP7, NVL,
DGAT2, NFATC1, POLD1, RCBTB2, SRSF5, MERTK, CKS2, PPAT, RETREG3, PNO1, RPS26P11, FMC1-LUC7L2, GPR82, RPA1, PER2, TBC1D8, BYSL, NCAPH, PCM1, SLC46A3, ARHGAP20, HEATR1, CTNNB1, ZNF248, GEMIN5,
NEU3, CCDC57, ARL11, PPP2R1B, MTERF4, RGS1, EIF3A, ADAMTS15, CCL24, MTOR, ANKRD28, CEP85, ATP2A2, STRAP, EFR3B, PUM3, TTC12, RIMS3, CYTIP, ACAD8, SPTY2D1, GREB1, TNFRSF10D, NDRG2, RCL1,
URB2, SRSF1, SON, EPB41L1, DIABLO, TNFRSF10B, GLYR1, ADAT2, AMOTL1, FMC1, VCAM1, CNIH3, TIMM21, FKBP4, PTPN13, SLC36A1, TP53BP1, ZNF836, SLC43A1, MLXIPL, SLC29A2, FGD4, DCSTAMP, TMEM86A, USP22,
SEC61A1, NETO2, ANGEL1, NLRP3, CCNB2, RGS18, CD180, HPDL, CEP295NL, MAT2A, ELOC, GAS2L3, METAP1D, PCARE, ASPG, MTCL2, NFATC3, MAGEH1, DPH6, METTL2A, LGR4, EXOSC2, BLTP2, CREB3L2, ERF,
NOL6, CYP51A1, BRPF1, HSPA4, NAT10, OCSTAMP, KLHL32, WDR62, UTP14C, TEKTIP1, TJP3, PAN2, TMEM168, BAIAP2, POM121B, ITGB1, PHKA1, HNRNPU, PRKCA, CD276, ALPK3, OTUD6B, DDX10, SUCNR1, ZEB1,
ZNF507, PTRH2, PLCB2, PFKFB2, DZANK1, FUBP1, FARSB, SLC46A1, TLN2, SUGP2, ADCY6, RRP12, ZNF35, CXADR, THADA, RHOBTB2, TMPRSS5, TUT7, PLCXD1, HS6ST1, CCT6A, PTGS1, LAPTM4B, TAFA3, CDCA7,
MAP1A, LONRF3, CXCL5, SRPK3, RAI14, GNL3, DKC1, KCTD15, ZFR2, PRPS1, RADX, SIT1, TK2, INPP4A, STXBP1, CCDC9B, AFG3L2, MDC1, NOLC1, SFPQ, EVL, ATAT1, PPP1R3E, POM121C, EIF3B,
KIAA1755, VAV3, ACTG1, DHRS11, HEATR3, DEF8, PDE2A, FABP5P3, ZHX3, TRPV4, SMC1A, LPAR1, ZFYVE16, GEMIN4, HTRA4, RTN1, SLC28A3, HAUS8, CCDC88A, ZWINT, HERC1, CDK5RAP1, HMG20A, SLC9A6, CYB5R5,
CA2, USP54, LDHAL6B, UTP20, TRIAP1, CDKN2A, ISG20L2, DEPDC7, TMEM163, LRP6, NECAP1, TMEM121B, PCNT, FITM2, PIK3CG, EVI2A, BCCIP, CENPL, RACGAP1, BMERB1, MTCL1, ITGA11, RDH11, TSPAN15, NOP58,
TIMM10B, TDO2, TMEM117, SLC39A10, GIGYF2, KLRG1, TSEN2, ZBTB48, LMTK2, COQ3, DDX46, ZNF780B, LPAR5, HBEGF, DNAJB13, RELL2, KRT79, USP51, DDX18, NCAPD3, EMC1, ASPH, MYCL, BICD2, NOL9,
ANK3, ABI2, NIPAL1, PRAM1, ITPRIPL1, TPP2, MYBPH, PUS3, TSPYL4, APBB1IP, CYB561D1, SLAMF8, MOAP1, GAPVD1, GOLIM4, SEMA6A, ATAD3B, IQGAP3, ARHGEF37, SORCS2, RFWD3, ILF3, TMX2, DIP2A, SLC19A1,
TRA2B, WDR43, FTSJ3, CIAPIN1, SLC29A3, PURB, PNPLA3, CBLB, OLFM1, SH3RF2, DYNC2H1, ATAD3C, MYBBP1A, GNL3L, SCFD2, DDIAS, SRPRB, ST3GAL6, TM2D2, TMEM186, KHDC4, P2RX6, ZCCHC4, SLC20A2, PIGM,
PIGC, GPATCH4, CYB5R1, KCNE3, MPHOSPH10, NDUFV3, GLG1, TMC8, SLC20A1, PIGW, NOL10, SLC25A20, LRRC8B, CIAO1, MATR3, SYNGR3, TSPYL6, MRPL35, CTDSPL, KLHL18, NUP98, CCDC125, TCERG1, DIPK1B, MYO1E,
PTCD3, TMEM243, LAIR1, EGR3, TBC1D30, RXFP4, CNGA1, PRKDC, TNFSF14, HYAL2, PSMD1, RGCC, PCYT1A, OSBPL11, TYW2, TOB1, LUZP1, EGR1, URB1, NCKAP1L, SNX19, ZNF780A, UNC5A, MRPS25, TIMM23,
LDLRAP1, C2CD2, JARID2, NEDD9, FMO4, CLDN9, METAP1, SHQ1, NUCLEOLIN, HNRNPA1L3, ATG7, LRRC75A, NDUFAF7, ABL2, PALD1, HSP90AB1, PRMT9, OTUB2, PPME1, NAA16, FGD5, SYNJ1, CLEC7A, POP1, NOP16,
PER1, BAG3, TMEM214, DDX20, PMPCA, DNM3, POLR2D, PAQR5, SPTBN2, HECTD1, DCDC2B, HASPIN, RANBP2, RUVBL1, FBXO38, DISP2, NAP1L5, IGSF9, SRRM1, GFOD1, ZC3HAV1L, NOMO1, VMAC, HRH1, MYCLP1,
TPCN1, OVOL1, RAB17, FAM185A, CRLF1, UBE4A, TFCP2L1, HAUS7, RASL11B, APMAP, CCT2, POLR1C, IVD, DHX33, DOCK2, UBR5, CASS4, ZNF711, PLAUR, PLEK, TMEM184A, CHST15, MAP4K3, TRMT2A, BICD1,
PPM1E, BEST1, PPM1L, CYCS, F3, TNFSF18, PHC2, OR2B11, IFNGR1, DNTTIP2, UTP14A, MARS2, TRMT10C, RASA1, NABP1, METTL16, LAD1, PTPN22, ADAMTS6, SNX29, KLHL30, PCDH1, RAB39A, DNAJA3, ISM1,
UTP3, MLEC, DKK2, POLH, MAP7, PPARG, IPCEF1, CLDN12, PLXNA2, SH2B1, FAM131B, RUSF1, LTB4R2, CARD14, WDR36, DNMT3A, GPR65, CXCR2, METTL3, SLC24A1, CHD4, SQLE, BMS1, HNRNPA1, ATAD3A,
DNAAF9, WDR12, KCNK6, NKRF, RAB7B, PA2G4, FRMD4A, C5AR2, LRRC8A, FFAR4, ADRA2B, HTR2A, FABP5, TOGARAM2, RNF121, POLR1A, PRPF40B, GTF3C2, PRMT5, RNASE6, TRIM24, PHETA1, LPL, PSME4, SHMT1,
WDR3, MGST2, SLAMF6, LIN7A, RFXAP, IMPDH2, TMEM97, DDX31, RNF166, DIRAS1, POLR1B, HSPG2, POLR3E, RAB11FIP1, HSP90AB3P, TSC1, GCN1, DYNLT2B, IFT122, GIPR, HNRNPA1L2, PRPF8, GOSR2, GABARAPL1, HR,
MAN1C1, SLC26A11, ATP6V0A1, RAB42, NAT9, CMTM4, FOLR1, EIF4G1, MTSS2, HDGFL3, NUP35, SLC17A9, ATP7A, MILR1, PCSK5, TSLIG3A, ZNF503, ARV1, STARD13, ALG2, RASAL2, TRIM32, DHDDS, HSPD1, CXCR4,
SLC38A12, TARDBP, TFB2M, RPL36A, TANC2, SLC12A6, EMSY, LARP1B, HNMT, SENP5, SEC16A, CDK6, FOS, SLC60A2, ITGAM, EIF2B1, EIF2AK3, SIK2, GEMIN6, DIAPH1, SPTAN1, MRPL50, NUP155, VGLL4, TIMM23B,
PDP2, TRAF3IP3, TNFRSF10C, MORF4L2, DTNA, ATP2B2, JPH4, ABHD2, ATP1B1, SF3B3, PGRMC2, PMM2, LRRK2, ATOSA, RGS16, LETM1, CAMKK1, SH3RF3, DUS2, GASK1B, FUT8, FBXO22, CLTC, SLC38A7, PID1,
GCLC, TRIM52, NOS1AP, AKAP6, NES, PDCD11, TSR1, PTPN7, RGL2, SLC7A6, DNAJC2, LOXL3, UBE3D, RNF111, KBTBD8, VANGL2, COL4A2, DNAJB11, DLG4, MITF, TIMM9, LIMA1, NAA40, P2RY1, MEF2C,
MFN2, OXR1, FICD, VIRMA, USP2, ENC1, ASB2, EARS2, SLC35H1, SPRY1, TREML1, SS18L1, ESYT3, LY6G5B, RPS26, SPRY2, PAK1IP1, RSKR, CILP2, COL22A1, PCDHGA10, ARGLU1, FZD1, DHRS9, ANKS1A,
EIF4G3, CRIM1, DNAJB9, TBL2, ANXA9, CD300LB, UBE4B, ZNF841, VKORC1L1, SRSF7, PARP1, GAR1, MARCHF6, PFAS, UBAP2, OPA3, TMEM164, CUX2, PLEKHA5, PEAR1, OSTC, RBM12, TCP1, METTL2B, CHML,
PFKM, FAM131A, KCTD6, TMPPE, SFXN2, HMGCS1, SLC6A7, SLC51A, FARSA, CTR9, DNAI3, ZYX, ACSF3, ODC1, MICAL2, ARMCX5, CLEC4A, RNF125, CDKN3, CIPC, AFAP1L1, DCAF1, HSPH1, NRP1, DDX27,
SLITRK4, GLCE, LANCL3, UTP4, HMGCR, EIF4B, DHX57, CLIP4, PLA2G15, SPIC, TOMM40, ARAP3, CXCR1, WNT10B, IL27RA, DOCK5, DISP1, TNFRSF10A, SHANK1, RIOK2, TPRG1, ECD, SNRNP200, SNAI3, SEC24C,
ENGASE, PTPRO

Set: PMC4907486-ppat.1005660.s014.xlsx-mock Vs WA314 6H up-Associated Gene Name
Study: PMC4907486
